regulation of Golgi inheritance
Mus musculus, Gene Ontology annotations

Any process that modulates the rate, frequency or extent of Golgi inheritance. Golgi inheritance is the partitioning of Golgi apparatus between daughter cells at cell division.

Identifier: GO:0090170
Parent terms: is a regulation of Golgi organization
Regulates: regulates Golgi inheritance
Aspect: biological process
Evidence codes: IEA electronic annotation; TAS traceable author statement

Genes annotated directly (4):
- Map2k1 (mitogen-activated protein kinase kinase 1): involved in, TAS PMID:19565474; IEA
- Map2k2 (mitogen-activated protein kinase kinase 2): involved in, TAS PMID:19565474; IEA
- Mapk1 (mitogen-activated protein kinase 1): involved in, TAS PMID:19565474; IEA
- Mapk3 (mitogen-activated protein kinase 3): involved in, TAS PMID:19565474; IEA
